chr18 58451074 58451152
Homo sapiens, miEAA, miRBase Cluster precursor

microRNAs (2):
hsa-mir-122 hsa-mir-122b
